Gene set: zinc ion homeostasis (GO:0055069)
Species: Caenorhabditis elegans
Database: WormEnrichr library Coexpression Predicted GO Biological Process 2018
Set type: genes predicted for the term from their co-expression with genes already linked to it

Genes (127):
abch-1 acn-1 act-5 acy-3 adt-2 alp-1 aqp-7 atf-4 atgp-1 B0205.4 bas-1 bli-3 blmp-1 bre-1 bus-17 bus-18 bus-8 C05C8.7 C14H10.3 C18B2.5 C26B9.5 C26C6.9 C38H2.2 cbl-1 ceh-22
cept-1 clhm-1 cpna-1 csq-1 ctsa-3.1 daf-6 deb-1 dhcr-24 dhs-21 dlk-1 dma-1 dpy-31 eff-1 egl-15 egl-20 eps-8 exc-5 exc-7 F11E6.8 F26E4.3 F35H10.10 F43B10.1 F54D1.6 fbl-1 fut-8
gas-1 glf-1 gly-5 got-1.2 gpa-17 gpx-5 grd-5 gsnl-1 gta-1 haf-4 haf-9 inx-16 K02G10.5 kin-29 lev-11 lgc-27 lin-18 lon-8 lpr-1 lpr-4 lpr-6 mans-2 mboa-1 mca-2 mig-17
mlc-1 mnr-1 mup-2 nekl-3 nhl-1 nhr-8 nhx-2 nhx-8 nhx-9 nkb-3 nmgp-1 pah-1 pat-12 pat-2 pept-1 pfut-1 ptr-1 ptr-4 qdpr-1 R07E3.1 rfip-1 rhr-1 rrc-1 sams-1 sdha-1
set-27 sgn-1 sma-5 smp-2 soc-2 spon-1 srf-3 T04B8.5 T09F5.1 tag-343 tdo-2 trak-1 twf-2 unc-115 unc-15 unc-43 unc-52 unc-82 unc-83 vglu-2 vha-12 vha-20 vha-5 W02B12.1 Y32F6B.1
Y41D4A.4 ZC434.9
